Organism: Homo sapiens
Source: ChEA3, ENCODE ChIP-seq library
Content: genes bound by the factor in one ENCODE ChIP-seq experiment

Putative targets (1824):
AARSD1, ABCF3, ABHD14A, ABHD14A-ACY1, ABTB2, ACACA, ACAD10, ACADS, ACADSB, ACAT2, ACBD6, ACP1, ACTN2, ACTR2, ACTR5, ACY1, ADAMTS17, ADAMTS3, ADAT2, ADHFE1, ADORA2B, ADPGK, ADSL, AFG1L, AFG2A,
AFMID, AGBL4, AGK, AGL, AGO3, AGPAT3, AGPS, AGTPBP1, AHI1, AHI1-DT, AHSA1, AHSA2P, AK1, AKAP10, AKAP11, AKAP17A, AKAP9, AKIP1, AKR7A2, ALAD, ALDH1L1, ALDH4A1, ALG3, ALG6, ALG8,
ALKBH4, ALKBH6, ALS2, AMPD2, AMZ2P1, ANAPC1, ANAPC13, ANAPC7, ANKEF1, ANKHD1, ANKHD1-EIF4EBP3, ANKRD16, ANKRD40, ANKRD44, ANKRD49, ANXA4, AP1S3, AP5M1, APIP, APLF, APOO, AQP10, ARAP1, ARAP3, ARFGAP2,
ARFGEF2, ARFIP2, ARHGAP1, ARHGAP11A, ARHGAP33, ARID3B, ARL5B, ARL6IP6, ARMC3, ARMC6, ARMC9, ARNT2, ARPC5L, ARRDC4, ARSA, ARX, ASAP1, ASB1, ASCC2, ASCC3, ASH2L, ASTE1, ATF7IP, ATG2B, ATP1A1-AS1,
ATP5PB, ATP6AP2, ATP6V1C1, ATP6V1D, ATP7A, ATR, AURKA, AUTS2, AVEN, AVPI1, AXIN1, AZIN1, B3GNT4, B3GNT9, B9D1, BABAM2, BAK1, BBIP1, BBS1, BBS4, BBS5, BBS9, BCAS3, BCCIP, BCKDHB,
BCLAF1, BCS1L, BEND5, BEND6, BET1, BHLHE40, BLM, BLVRA, BMAL1, BMF, BMP8A, BNIP1, BOD1, BOLA3-DT, BORA, BPHL, BPNT1, BRAP, BRD3OS, BRD4, BRI3BP, BRIX1, BRMS1, BTBD2, BTBD6,
BTD, BTG2, BTN3A3, BUB1, C2CD2, CADM3, CALR, CAMKMT, CAP2, CAPN10, CAPZA1, CBR1, CBY1, CC2D2A, CCDC121, CCDC13, CCDC134, CCDC150, CCDC157, CCDC28A, CCDC28B, CCDC43, CCDC6, CCDC82, CCDC88C,
CCNE1, CCNG2, CCNL2, CCNQ, CCT6A2P, CD151, CD63, CDC14A, CDC23, CDC25C, CDC26, CDC42SE2, CDC6, CDCA2, CDCA4, CDCA5, CDH15, CDK11A, CDK19, CDK5R1, CDK5RAP1, CDK5RAP2, CDK8, CDKAL1, CDKL5,
CDKN2B, CDKN2B-AS1, CDKN2D, CDKN3, CELF1, CELF3, CELF6, CENATAC, CENPA, CENPH, CENPU, CEP152, CEP295, CEP72, CEP83, CEP89, CERS5, CES3, CETN2, CETN3, CFAP144, CFAP263, CFAP43, CFAP46, CFAP58,
CFDP1, CFL2, CGGBP1, CHCHD1, CHCHD4, CHERP, CHKA, CHP1, CHPF2, CHRNA7, CHST13, CHURC1, CHURC1-FNTB, CIAO3, CIB1, CIBAR2, CINP, CIT, CLASP1, CLOCK, CLPTM1L, CLTCL1, CLUHP3, CLVS2, CLYBL,
CMC1, CMPK1, CNNM2, CNNM4, CNOT7, CNOT8, CNOT9, CNTLN, CNTNAP1, CNTROB, COA7, COA8, COIL, COL6A1, COLEC11, COMMD10, COMMD2, COMMD4, COMMD8, COMMD9, COPE, COPG1, COPS2, COPS3, COPS6,
COPZ1, COQ7, CORO1B, COX4I1, COX6A1, COX7A2, COXFA4L2, CPSF1, CPSF3, CPT1C, CR1L, CREB3L4, CREG1, CRELD1, CRELD2, CRIP2, CRLF3, CRPPA, CRYBB2P1, CRYZ, CSAD, CSTF1, CSTF2, CTDNEP1, CTH,
CTNNBL1, CTNS, CTSA, CTSC, CTSD, CTSF, CTU1, CTU2, CUL9, CWC27, CYB561D2, CYB5A, CYB5B, CYP2U1, CYRIB, DAD1, DAP, DAP3, DBF4, DBF4B, DBNL, DCAF11, DCAF4, DCK, DCTN3,
DDB1, DDX12P, DDX19A, DDX20, DDX31, DDX41, DDX42, DDX59, DDX6, DECR1, DELE1, DENND6B, DEPDC1B, DESI1, DET1, DGCR6L, DGKE, DHDDS, DHH, DHODH, DHRS1, DHRS4, DHX36, DHX57, DIAPH3,
DIDO1, DIRAS2, DIS3, DLX6, DMWD, DNAAF11, DNAH7, DNAJA1, DNAJA3, DNAJB11, DNAJB2, DNAJC10, DNAJC13, DNAJC19, DNAJC30, DNAL1, DNPEP, DNTTIP2, DOCK1, DOK1, DOLK, DOP1B, DPF3, DPH2, DPH5,
DPH7, DPP7, DPY19L2, DPY19L2P2, DPY19L4, DPY30, DPYSL5, DRAP1, DRG1, DRG2, DSCC1, DSN1, DUS4L, DUSP10, DUSP14, DUSP15, DUSP16, DUSP18, DUSP23, DUSP3, DYNC2I1, DYNLRB2, DYRK3, E2F6, E2F7,
E2F8, EAF2, EBLN3P, ECHDC3, EDC3, EDEM3, EEF1AKMT3, EEIG2, EFCAB6, EFEMP2, EFHC1, EFTUD2, EGLN2, EGR4, EHHADH, EHMT1, EIF1AD, EIF2B1, EIF3B, EIF3E, EIF3H, EIF3I, EIF3K, EIF4B, EIF4EBP3,
ELAVL3, ELMO2, ELOF1, ELOVL7, EMC1, EMC8, EML1, ENDOV, ENO1, ENO4, ENPP2, ENTPD3-AS1, ENTPD5, EPB41L4A, EPG5, EPHA3, EPHX1, EPHX2, EPM2AIP1, ERCC1, ERCC2, ERCC3, ERCC6, ERCC6L, ERI3,
ERICH6, ERLIN1, ERP29, ESCO2, ESPL1, ESR2, ESRRB, ETF1, ETFBKMT, EXD3, EXO5, EXOC1, EXOC5, EXOSC1, EXOSC2, EXOSC5, EXOSC7, EXOSC9, EXTL3, F10, FAABTP, FAHD2A, FAIM2, FAM131C, FAM13A,
FAM13B, FAM149A, FAM161B, FAM174A, FAM174B, FAM185A, FAM204A, FAM24B, FAM32A, FAM50A, FAM81A, FAM86C1P, FAM86EP, FAN1, FANCD2, FANCL, FAR1, FASTK, FASTKD3, FASTKD4, FAU, FBL, FBLL1, FBXL12, FBXL6,
FBXL9P, FBXO17, FBXO30, FBXO32, FBXO38, FBXO4, FBXO43, FBXO45, FBXO5, FBXW2, FERMT2, FEZ1, FHIP1B, FHOD1, FKBP10, FKBP1B, FLAD1, FLVCR1, FLYWCH2, FN3K, FNIP1, FNTA, FOXO4, FOXP4, FOXRED2,
FRA10AC1, FTH1, FTO, FTSJ1, FTSJ3, FUBP3, FUZ, FZD9, GABPB1-IT1, GAL, GALK2, GAN, GANC, GARNL3, GAS1, GAS2, GATB, GATD1, GBF1, GCDH, GDAP2, GEMIN2, GFER, GFM2, GGACT,
GGH, GGT1, GIN1, GINS1, GINS2, GINS4, GK, GLA, GLIPR1L1, GLMN, GLOD4, GMPPB, GNB4, GNL3, GNPAT, GNPDA1, GNPTG, GNRHR2, GNS, GOLGA1, GOLGA2, GOLGA3, GOLGB1, GOT1, GPAM,
GPATCH11, GPC2, GPD1, GPN3, GPR153, GPR162, GPR22, GPR37L1, GPRC5A, GPS1, GPS2, GRAMD1A, GRHPR, GRID1, GRPEL1, GRWD1, GSTCD, GSTK1, GSTM2, GTF2B, GTF2F1, GTF2F2, GTF2H1, GTF2H2C, GTF2H2C_2,
GTF2H3, GTPBP4, GTSE1, GUSBP1, GUSBP4, GYS1, H6PD, HACL1, HARS2, HAS3, HASPIN, HAX1, HCN3, HDHD5-AS1, HEATR3, HEATR5B, HECW2, HELZ, HERC2P2, HERC5, HERPUD2, HEXA, HIGD2B, HINFP, HIP1,
HIRIP3, HLF, HNRNPA3, HNRNPH2, HNRNPUL2, HNRNPUL2-BSCL2, HOGA1, HOOK1, HOOK3, HOXC8, HPDL, HPS1, HPS3, HPS4, HPS6, HPSE, HS1BP3, HSD17B10, HSD17B14, HSD17B7P2, HSDL2, HSPA5, HSPG2, HYCC2, HYDIN,
HYKK, IAH1, IARS1, ICE2, IDH3B, IDH3G, IDUA, IFT22, IFT56, IFT81, IGSF9, IKBKB, IKZF2, IKZF5, IL12A, IL7, ING2, ING3, ING5, INO80, INO80B, INO80B-WBP1, INO80E, INSR, INTS1,
INTS10, INTS12, INTS4, IP6K1, IPPK, IQCB1, IQSEC1, IQSEC3, IRAG1-AS1, IRAK1, ISOC1, ISY1, ISY1-RAB43, ITGB1, ITGB8, IWS1, JMJD6, JPX, JRKL, JUNB, KATNAL2, KBTBD8, KCNAB2, KCNH4, KCNH6,
KCNK5, KCNS2, KCTD12, KCTD13, KCTD21, KDM2B, KIAA0319, KIAA0319L, KIAA0825, KIAA1586, KIF17, KIF20B, KIF2C, KIF3C, KIF9, KIFBP, KLC4, KLF5, KLHDC3, KLHL18, KLHL20, KLHL22, KLHL23, KLHL28, KMT2E,
KMT2E-AS1, KPNA2, KRABD4, KRAS, KYAT1, KYAT3, L3MBTL2, LAMA3, LAMB2, LAMTOR5, LANCL1, LARS2, LAS1L, LCORL, LEKR1, LENG1, LETM1, LGALS8-AS1, LGMN, LIMA1, LIMD2, LIMS1, LIN52, LIN7B, LINC00221,
LINC00473, LINC01530, LINS1, LIPT1, LLPH, LMBRD2, LMNB2, LMTK3, LNPEP, LRBA, LRGUK, LRP1, LRRC27, LRRC3, LRRC49, LRRC8A, LRTM2, LRWD1, LSM1, LSM10, LSM14B, LSM7, LSS, LTV1, LYRM4,
LYRM7, LYST, MACO1, MAEA, MAGEH1, MAGI3, MAGOH, MAGOHB, MAN2B2, MANBA, MANBAL, MANEA, MAP2K5, MAP4K3, MAP6D1, MAP7D2, MAPK3, MAPK9, MARCHF11, MARCKS, MAT2A, MATR3, MAX, MBIP, MC4R,
MCAT, MCEE, MCF2L, MCM10, MCM5, MCOLN1, MDH1B, MDN1, MDP1, ME2, MEAK7, MED11, MED19, MED28, MED6, MED8, MERTK, MESD, METTL21A, MFAP1, MFN1, MFN2, MFSD1, MGAT2, MGMT,
MIA3, MICAL2, MIEN1, MIMS1, MIPEP, MIR132, MIR1915, MIR3180-4, MIR3180-5, MIR320A, MIR3936HG, MIR4479, MIR4523, MIR4681, MIR4754, MIR4767, MIR639, MIR718, MIR92B, MIR99AHG, MLF1, MLH1, MLLT10, MLX, MLXIPL,
MMAB, MMS19, MNS1, MOCS3, MOGS, MOK, MON2, MORN2, MPDU1, MPHOSPH10, MPHOSPH6, MPI, MPPE1, MPRIP, MPST, MPZL3, MRE11, MRM2, MRM3, MRPL11, MRPL14, MRPL15, MRPL2, MRPL20, MRPL24,
MRPL28, MRPL39, MRPL45, MRPL45P2, MRPL46, MRPL49, MRPL9, MRPS11, MRPS14, MRPS16, MRPS21, MRPS28, MRPS35, MRTO4, MSANTD4, MT1X, MTARC2, MTCH1, MTERF1, MTF1, MTFR2, MTG2, MTO1, MTOR, MTRF1L,
MTRR, MVD, MX1, MXD1, MXD4, MYADM, MYLK-AS1, MYNN, MYPOP, MZF1, MZT1, NAA40, NAA60, NAALAD2, NABP1, NACAD, NAGK, NAPA, NARS1, NAT10, NAT9, NBEAL2, NBR1, NCOA7, NCSTN,
NDUFA13, NDUFA5, NDUFA6, NDUFA7, NDUFAF4, NDUFB11, NDUFB2, NDUFB3, NDUFB6, NDUFB9, NDUFV3, NECAB3, NECAP1, NECTIN1, NEK11, NEK2, NEMP1, NEU3, NFAT5, NFS1, NFX1, NFYA, NLN, NMT2, NOB1,
NOD1, NOL11, NOL8, NOMO2, NOMO3, NOP16, NOS1AP, NPC2, NPM3, NPRL2, NQO1, NR3C2, NR4A2, NRN1, NRP2, NSA2, NSMCE2, NSUN5, NT5C1A, NT5DC1, NT5DC3, NTHL1, NTN3, NUBP1, NUBPL,
NUCB2, NUDT1, NUDT16L1, NUDT2, NUDT21, NUDT6, NUP107, NUP133, NUP153, NUP188, NUP214, NUP58, NUP62, NUP93, NUS1, NVL, NXF1, NXT1, OAF, OAS1, ODAD4, ODF2L, OGDHL, OGFOD1, OLA1,
OPTN, ORC3, OSBPL2, OSBPL6, OSCP1, OST4, OTULINL, OXNAD1, OXSR1, PABIR2, PABPC1L, PACRGL, PACSIN2, PAM16, PAN3, PAQR5, PARP16, PARS2, PASK, PATL1, PAXIP1, PBRM1, PCDHB6, PCGF1, PCIF1,
PCMTD1, PCNA-AS1, PCNP, PDCD2L, PDCD6IP, PDE4D, PDHA1, PDHB, PDLIM5, PDSS2, PDXDC2P, PDXP, PEPD, PEX10, PEX11A, PEX12, PEX3, PEX6, PFDN5, PGAM5, PGAP6, PGPEP1, PGS1, PHB1, PHF13,
PHF20L1, PHF5A, PHF7, PHKA1, PHOX2A, PHYHIP, PIAS4, PIBF1, PICK1, PIGA, PIGK, PIGX, PIH1D1, PIH1D2, PIK3C3, PIK3CA, PIK3R2, PIKFYVE, PINX1, PIP4P1, PIP4P2, PISD, PITPNC1, PITX3, PIWIL1,
PKMYT1, PLA2G15, PLA2G4C, PLAGL2, PLCG1, PLEKHJ1, PLIN3, PLIN5, PLK1, PLK3, PLOD1, PLPP4, PLPP5, PLPP6, PLPPR5, PLXNA2, PLXNB3, PM20D1, PMM2, PMS1, PMS2, PMS2P3, PMS2P5, PMVK, PNMA2,
PNMA8B, PNO1, PNPT1, POFUT1, POLB, POLD2, POLE, POLG2, POLH, POLL, POLQ, POLR1A, POLR1F, POLR2A, POLR2F, POLR2J4, POLR2K, POLR3D, POLR3H, POM121, POMZP3, POP1, POP5, PORCN, PPIH,
PPME1, PPP1CC, PPP1R21, PPP2R3B, PPP2R5B, PPP2R5E, PPP3CA, PPP6C, PRAME, PRAP1, PRELID1, PRKAG1, PRKN, PRMT7, PRPSAP2, PSMA5, PSMA7, PSMB2, PSMC1, PSMC3, PSMC3IP, PSMC4, PSMD10, PSMD13, PSMD2,
PSME3, PSMG1, PSRC1, PTCD3, PTGR3, PTMS, PTPA, PTPN18, PTPN21, PTPRG, PTPRN2, PTRH1, PURG, PUS7L, PXMP4, PYCR1, PYCR2, PYGB, QRSL1, QSOX1, QTGAL, QTRT2, R3HDM4, RAB11FIP1, RAB11FIP2,
RAB18, RAB24, RAB27A, RAB2B, RAB37, RAB3A, RAB3C, RAB40C, RAB6C, RABL3, RAC3, RAD1, RAD51, RAD9A, RALGAPA2, RANBP10, RANBP2, RANBP3, RANBP6, RANGAP1, RAP1GDS1, RAP2C, RAPGEF3, RAPGEF5, RARS2,
RASA1, RASL10B, RASSF3, RBFA, RBM10, RBM18, RBM19, RBM25, RBM34, RBM38, RBM4B, RBM7, RBMXL1, RCBTB1, RCN2, RD3, RDM1, RELA, REREP3, RFC2, RFC4, RFNG, RFPL2, RFWD3, RFX5,
RGS17, RGS2, RGS5, RGS7, RHOT1, RHPN1, RIC3, RIMKLB, RIMS1, RING1, RIOK2, RIPOR2, RMDN3, RMI2, RMND1, RMND5B, RMRP, RNASEH1, RNASEH1-DT, RNF152, RNF166, RNF20, RNF25, RO60, ROMO1,
ROPN1L, RPA2, RPAP1, RPAP2, RPAP3, RPE, RPGR, RPIA, RPL22L1, RPL23, RPL26, RPL3, RPL39L, RPLP2, RPP30, RPP40, RPS13, RPS16, RPS21, RPS28, RPS29, RPS6KA4, RPS6KB1, RPS6KC1, RPUSD1,
RPUSD2, RPUSD4, RRAGC, RRAGD, RRM2B, RRN3, RRP15, RRP7A, RRP7BP, RRP9, RSL1D1, RSPH3, RSPH4A, RSPRY1, RSRC2, RSU1, RTKN2, RTN1, RTN4IP1, RTTN, RUNDC1, RUNDC3A, RUNDC3B, RYBP, SAMD14,
SAR1A, SAR1B, SARM1, SARS2, SAXO4, SAYSD1, SCAF8, SCAND2P, SCFD1, SCN2B, SCN3A, SCN5A, SCN9A, SCO1, SCRIB, SCUBE1, SDHAF1, SEC14L1, SEC23A, SEC24A, SEC24B, SECISBP2, SEMA6C, SENP2, SEPSECS,
SEPTIN12, SEPTIN3, SEPTIN5, SEPTIN7P2, SEPTIN7P9, SERGEF, SETD3, SETD5, SF3B1, SF3B5, SFI1, SFMBT1, SGMS1, SGO2, SGSM1, SGTA, SGTB, SH2D5, SHD, SHISA4, SHOC2, SIDT2, SIGMAR1, SIK3, SIRAL1,
SIRT2, SIRT5, SIVA1, SKA1, SKIC8, SLBP, SLC12A9, SLC16A10, SLC16A6, SLC18A1, SLC19A1, SLC19A2, SLC22A5, SLC25A10, SLC25A14, SLC25A19, SLC25A25, SLC25A39, SLC25A40, SLC25A46, SLC25A6, SLC2A13, SLC2A6, SLC2A8, SLC30A6,
SLC33A2, SLC35D4, SLC35E1, SLC37A2, SLC38A12, SLC38A7, SLC43A2, SLC44A3, SLC45A3, SLC5A6, SLC6A11, SLC71A3P, SLC7A5P2, SLC7A6OS, SLF1, SLU7, SLX9, SMARCD1, SMCHD1, SMIM11, SMIM26, SMPD2, SNHG20, SNHG4, SNIP1,
SNORA16A, SNORA9, SNORD111B, SNORD27, SNORD55, SNRNP25, SNRPA, SNRPD2, SNTA1, SNX25, SNX32, SNX8, SOAT1, SOCS4, SP4, SPA17, SPAG5, SPAG5-AS1, SPATA2, SPATA20, SPATA7, SPC24, SPICE1, SPIN2B, SPIRE1,
SPNS1, SPNS2, SPPL2B, SPRYD3, SRCAP, SRD5A3, SRM, SRPRA, SRXN1, SS18L2, ST3GAL3, ST7L, STAC2, STAG1, STAG3L2, STARD13, STARD9, STEAP1, STEAP1B, STIMATE, STIMATE-MUSTN1, STIP1, STK11IP, STK16, STOM,
STOML2, STRADA, STT3A, STX18, STX18-AS1, SUCLA2, SUCLG1, SUGP2, SULT4A1, SUMF1, SUN2, SUPV3L1, SURF4, SV2C, SVIL, SVIP, SWI5, SWSAP1, SYCE2, SYF2, SYMPK, SYNJ2BP, SYNJ2BP-COX16, SYNRG, SYP,
SYTL2, SZT2, TAB1, TADA2A, TADA2B, TAF1, TAF12, TAF1B, TAF3, TAF6L, TAFA4, TAMM41, TARS2, TATDN1, TBC1D22A, TBC1D31, TBC1D9, TBCB, TBCCD1, TBCEL, TBL1X, TBX2, TBX21, TCN2, TCP11L2,
TCTN2, TECPR2, TECR, TENT5B, TENT5C, TERT, TESK2, TFB1M, TFIP11, TGFBRAP1, THADA, THAP12, THAP2, THAP7, THAP7-AS1, THAP8, THOC1, THOC7, TIGD7, TIMM10B, TIMM17A, TIMM44, TIPE1, TKFC, TLL2,
TM2D3, TM9SF2, TMA7, TMCO1, TMED10, TMED2, TMED3, TMED9, TMEM107, TMEM116, TMEM126A, TMEM126B, TMEM131L, TMEM135, TMEM138, TMEM141, TMEM147, TMEM14B, TMEM14C, TMEM168, TMEM170B, TMEM184C, TMEM186, TMEM214, TMEM229B,
TMEM232, TMEM234, TMEM272, TMEM39A, TMEM39B, TMEM43, TMEM52, TMEM63C, TMEM67, TMPPE, TMUB1, TMUB2, TMX3, TMX4, TNFAIP6, TNK2, TNKS, TNRC6A, TOMM34, TOMM70, TOR1A, TP53BP1, TPCN1, TPH2, TPMT,
TPP2, TPRG1L, TRAPPC6B, TRERF1, TRIM13, TRIM35, TRIM65, TRIM8, TRIOBP, TRMT1, TRMT2A, TRNAU1AP, TRPM7, TSC2, TSEN34, TSFM, TSG101, TSLIG3C, TSR2, TSTD2, TTC13, TTC21B, TTC27, TTC29, TTC38,
TTC39C, TTC5, TTC7A, TTF2, TTLL13, TTLL4, TTLL9, TUBA1B, TUBB4A, TUBB4B, TUBGCP4, TUSC2, TVP23B, TXNDC11, TYK2, TYRO3, TYW5, U2AF1, UAP1L1, UBAC1, UBAC2-AS1, UBALD1, UBAP1, UBAP2L, UBE2C,
UBE2M, UBE2Q2P1, UBE2T, UBE2V2, UBFD1, UBL5, UBL7, UBR4, UEVLD, UFL1, UFM1, UGDH, ULBP2, UNC79, UPF3A, UPP2, UQCR11, URB1, URB2, USP15, USP2, USP20, USP31, USP35, USP4,
USP49, USP8, UTP11, VAMP4, VCPKMT, VEZT, VKORC1L1, VPS26B, VPS26C, VPS33A, VPS37A, VWA1, WASF1, WASF3, WASH2P, WASHC2A, WASHC2C, WASHC2EP, WASHC5, WDHD1, WDR17, WDR3, WDR33, WDR45, WDR48,
WDR5, WDR54, WDR7, WDR70, WDR75, WDR83OS, WDR91, WDR93, WDSUB1, WIPI2, WSCD2, XAB2, XPO5, XRCC1, XRCC2, XRCC3, XRN1, YAE1, YAF2, YIPF2, YIPF4, YPEL1, YRDC, YY1AP1, ZBBX,
ZBED3, ZBTB18, ZBTB20, ZBTB24, ZBTB4, ZBTB47, ZBTB48, ZBTB5, ZBTB8B, ZC3H12C, ZC3H7A, ZC3HAV1L, ZCCHC17, ZCCHC7, ZCCHC9, ZDHHC16, ZER1, ZFC3H1, ZFP41, ZFP69, ZFP69B, ZFPL1, ZFYVE26, ZFYVE28, ZHX2,
ZKSCAN2, ZKSCAN8, ZMYM1, ZMYM5, ZNF101, ZNF17, ZNF182, ZNF248, ZNF250, ZNF254, ZNF256, ZNF257, ZNF26, ZNF260, ZNF285, ZNF286A, ZNF286B, ZNF292, ZNF321P, ZNF324, ZNF324B, ZNF333, ZNF34, ZNF35, ZNF354B,
ZNF367, ZNF382, ZNF394, ZNF397, ZNF408, ZNF415, ZNF416, ZNF429, ZNF43, ZNF432, ZNF433, ZNF454, ZNF468, ZNF473, ZNF484, ZNF487, ZNF492, ZNF500, ZNF517, ZNF525, ZNF526, ZNF529, ZNF549, ZNF556, ZNF562,
ZNF563, ZNF565, ZNF571, ZNF572, ZNF573, ZNF578, ZNF579, ZNF586, ZNF593, ZNF597, ZNF600, ZNF614, ZNF628, ZNF664, ZNF669, ZNF670, ZNF670-ZNF695, ZNF680, ZNF684, ZNF691, ZNF70, ZNF701, ZNF702P, ZNF706, ZNF717,
ZNF724, ZNF740, ZNF75A, ZNF761, ZNF767P, ZNF774, ZNF777, ZNF780B, ZNF783, ZNF791, ZNF804A, ZNF813, ZNF837, ZNF843, ZNF845, ZNF879, ZNG1C, ZNG1E, ZNRF3, ZRSR2, ZSCAN12, ZSCAN2, ZSCAN26, ZSWIM1

Experiment (factor, cell type, genome): MXI1 SKNSH HG19
